# sem-5

Organism: Caenorhabditis elegans
Source: WormEnrichr library PPI Hubs BioGRID 2018
Set type: interaction partners of the named gene

Genes (14):
atn-1 C11E4.6 eva-1 F54D5.15 F54D5.5 ftn-2 R08E3.3 rme-4 sip-1 sli-1 soc-1 sos-1 src-2 T20F5.6
